Organism: Homo sapiens
Source: Harmonizome dataset GO Biological Process Annotations 2025
Set type: biological process
Association: gene-biological process associations from curated gene annotations
Measurement: association by literature curation

Genes (95):
SYK, PLSCR1, CD22, C8G, LAG3, HLA-DRB4, AMBP, SMCR8, NFE2L2, HLA-DRA, IL4I1, ADCY7, CD300A, BCL6, CASP8, CARD14, IFNL1, HLA-DRB3, RSAD2, PLA2G1B, XIAP, SPPL2B, HLA-DQB2, CARD9, GPR108,
TGFB2, TREM2, RNF135, PDCD1, PPP1R9B, HLA-DOA, HLA-DMB, DHX58, FGL1, CD300E, DENND1B, WDR41, AHR, C8B, INPP5D, B2M, BIRC3, INPPL1, CLEC12A, OTUD5, C8A, SAMHD1, FMNL1-AS1, IRF4, HLA-DRB5,
HLA-DQA1, HLA-DRB1, CXCL10, BIRC2, HLA-DPA1, TIRAP, FGR, HLA-DMA, HLA-DOB, C9orf72, IRF7, CD300C, IL4, FKBP1A, SPPL2A, COL3A1, SH2D1A, FCGR2B, IRF1, SPNS2, GPR151, TKFC, CFP, CARD10, TNFSF4,
CSK, LRP8, ERAP1, SPINK5, SLA2, APPL1, CD276, AKR1C1, CD47, APPL2, LYN, HLA-DQA2, PTPN22, N4BP1, HLA-G, FOXP3, CXCL13, RIPK3, IL15, PSMA7

Set: regulation of immune response
Any process that modulates the frequency, rate or extent of the immune response, the immunological reaction of an organism to an immunogenic stimulus. (Gene Ontology, GO_0050776)
Link: http://amigo.geneontology.org/amigo/term/GO:0050776
